male breast cancer
Rattus norvegicus, Rat Genome Database disease ontology annotations

A breast cancer that occurs in males.

Identifier: DOID:1614
Synonyms: malignant neoplasm of male breast
Parent terms: is a breast cancer; is a Male Breast Neoplasms
Child terms with annotated genes: Breast Cancer, Familial Male (1)
Evidence codes: ISO sequence orthology

Genes annotated directly (1):
- Chek2 (checkpoint kinase 2): susceptibility, ISO PMID:11967536

Shown not to apply (2):
- Chek2 : no association, ISO PMID:17661168
- Vdr (vitamin D receptor): no association, ISO PMID:22331715

Further genes annotated to more specific terms (1):
Palb2
